PFOCR Pathway Figure Associations 2024
Organism: Homo sapiens
Source: Harmonizome
Sets of genes/proteins extracted from pathway figures in research publications using optical character recognition, updated for 2024

EGFR, FLT3, MTOR, PTEN (PMC2612755__F5; A theoretical pancreatic endocrine tumor cell, smooth muscle cell (pericyte) or endothelial cell demonstrating the sites and mechanism of action of novel agents for the management of metastatic PETs (Pathway Figure Optical Character Recognition, ))
MMP1, MYC, TNF (PMC10373173__F2; Matrix metalloproteinases in rheumatoid arthritis and osteoarthritis: a state of the art review (Pathway Figure Optical Character Recognition, ))
DEPTOR, TSC1, TSC2 (PMC2854285__F2a; mTOR and cancer: many loops in one pathway (Pathway Figure Optical Character Recognition, ))
MTOR, PDK1, PTEN (PMC1705980__F2; Schematic model of autophagic regulation (Pathway Figure Optical Character Recognition, ))
CD40, CYLD, RELB, TAB2, TRAF2, TRAF3 (PMC3246786__F2; The role of CYLD in canonical and noncanonical NFKB pathway (Pathway Figure Optical Character Recognition, ))
NLRP3, NQO1, TLR4 (PMC10343400__F6; Glycosides and UC-related receptors AND transcriptional regulation (Pathway Figure Optical Character Recognition, ))
BRAF, EGF, EGFR, HRAS, PDK1, PTEN (PMC1994616__F1; New molecularly targeted therapies for lung cancer (Pathway Figure Optical Character Recognition, ))
IDS, KLHL27, MVD, MVK, PAM (PMC10674800__F6; Transcriptomics and Physiological Analyses Reveal Changes in Paclitaxel Production and Physiological Properties in Taxus cuspidata Suspension Cells in Response to Elicitors (Pathway Figure Optical Character Recognition, ))
ATF4, ATF6, VEGFA, XBP1 (PMC2833197__F7; Transcriptional Regulation of VEGF-A by the Unfolded Protein Response Pathway (Pathway Figure Optical Character Recognition, ))
CPD, HMBS, SHD, UROD, UROS (PMC10144233__F2; Formation of uroporphyrinogen III (UPG III) and the branching of the heme b biosynthesis (Pathway Figure Optical Character Recognition, ))
AKT1, AKT2, AKT3, IRS1, MTOR, PIK3C2B (PMC11009184__F7; Translatability of mouse muscle-aging for humans: the role of sex (Pathway Figure Optical Character Recognition, ))
CD36, FOXO1, IRS1, IRS2, MTOR, PDPK1 (PMC10850268__F1; Signaling pathway of insulin action and the selective impairment of insulin receptor substrate (IRS)-protein kinase B (Akt) signaling pathway in insulin resistance (Pathway Figure Optical Character Recognition, ))
BACE1, EIF2A, ELF2 (PMC2667382__F8; Phosphorylation of the Translation Initiation Factor eIF2A Increases BACE1 Levels and Promotes Amyloidogenesis (Pathway Figure Optical Character Recognition, ))
BAD, BAX, E2F1 (PMC10526250__F1; Changes in the Acetylcholinesterase Enzymatic Activity in Tumor Development and Progression (Pathway Figure Optical Character Recognition, ))
APC, CCND1, CTNNB1 (PMC1774275__F1; Simplified diagram of the Wnt/APC pathway (Pathway Figure Optical Character Recognition, ))
C3, MDM2, NFATC3, NFATC4 (PMC10925900__F7; Amyloid-Beta-Induced Dendritic Spine Elimination Requires Ca2+-Permeable AMPA Receptors, AKAP-Calcineurin-NFAT Signaling, and the NFAT Target Gene Mdm2 (Pathway Figure Optical Character Recognition, ))
AXIN2, BAX, TGFBR2 (PMC2875223__F2; The MSI pathway of human colon cancer (Pathway Figure Optical Character Recognition, ))
CDC20, CDC6, CHN1, CLN3, FAR1, GML (PMC2248159__F2; A part of the yeast cell cycle pathway available from KEGG [26] (Pathway Figure Optical Character Recognition, ))
CCR9, CD4, CGAS, CXCR3, NOD2 (PMC11010636__F2; Exploring the regulatory mechanism of intestinal flora based on PD-1 receptor/ligand targeted cancer immunotherapy (Pathway Figure Optical Character Recognition, ))
ABCA1, GSK3B, RHEB, RHOA, TSC2 (PMC10341567__F5; Major signaling pathways that regulate SREBP2 activation during cholesterol synthesis: (A) P53 pathway, and (B) Akt pathway (Pathway Figure Optical Character Recognition, ))
ABCA1, FAS, STS, SULT2B1 (PMC2603552__F10; Role of oxysterol sulfation in lipid metabolism (Pathway Figure Optical Character Recognition, ))
BRAF, HRAS, KRAS (PMC2563180__F3; The cardiofaciocutaneous syndrome (Pathway Figure Optical Character Recognition, ))
DDIT4, IRS1, MTOR (PMC10463219__F6; Resveratrol ameliorates insulin resistance by improving insulin signaling via the DDIT4/mTOR/IRS-1/PI3K/AKT/GLUT4 pathway (Pathway Figure Optical Character Recognition, ))
GLS, GPX4, GSS, SLC1A5, TF (PMC10216514__F5; Ferroptosis signaling pathway (Pathway Figure Optical Character Recognition, ))
GLI1, GLI2, GLI3 (PMC1288546__F1; Human SHH-PTCH-GLI pathway (left) and its links to human diseases (right) (Pathway Figure Optical Character Recognition, ))
NMNAT2, POC1A, SIRT1, SLC25A51 (PMC10343931__F4; Possible mechanisms by which exercise upregulates NAD+ to improve mitochondrial autophagy (Pathway Figure Optical Character Recognition, ))
IL12RB1, IL12RB2, TYK2, VIP (PMC2093951__F9; NOVEL VIP SIGNALING PATHWAY IN T CELLS cAMP→Protein Tyrosine Phosphatase (SHP-2?)→JAK2/STAT4→Th1 differentiation (Pathway Figure Optical Character Recognition, ))
EIF2A, EIF4E, MTOR, PDK1, RICTOR (PMC1951772__F8; PI3K activation by eIF2A kinases (Pathway Figure Optical Character Recognition, ))
C6, F2, F3 (PMC1449730__F2; F igure 2.— (Pathway Figure Optical Character Recognition, ))
APC, PC, TF, TFPI (PMC3033145__F2; Anticoagulant properties of endothelial cells (Pathway Figure Optical Character Recognition, ))
